Organism: Xenopus laevis
Source: Alliance of Genome Resources disease annotations
Evidence codes: IEA electronic annotation

Associated genes (2):
- tanc2.S (tetratricopeptide repeat, ankyrin repeat and coiled-coil containing 2 S homeolog): implicated via orthology, IEA based on TANC2 (Hsa)
- tanc2.L (tetratricopeptide repeat, ankyrin repeat and coiled-coil containing 2 L homeolog): implicated via orthology, IEA based on TANC2 (Hsa)

Disease: intellectual developmental disorder with autistic features and language delay, with or without seizures
An autosomal dominant intellectual developmental disorder that is characterized by global developmental delay, variable intellectual disability, impaired speech development, and behavioral abnormalities, most commonly on the autism spectrum and that has material basis in heterozygous mutation in the TANC2 gene on chromosome 17q23.
Identifier: DOID:0081430
Synonyms: IDDALDS; TANC2-RELATED CONDITION
Parent terms: is a autism spectrum disorder; is a autosomal dominant intellectual developmental disorder; is a epilepsy; is a Language Development Disorders
